Gene list: cxcl16
Species: Homo sapiens
Database: Harmonizome dataset GeneRIF Biological Term Annotations
Description: chemokine (C-X-C motif) ligand 16.  (NCBI Entrez Gene Database, 58191)
Set type: biological term
Association: gene-biological term associations from literature-supported statements describing functions of genes
Measurement: association by literature curation

Genes (14):
- ADAM10 (ADAM metallopeptidase domain 10)
- ADAM17 (ADAM metallopeptidase domain 17)
- ADORA3 (adenosine A3 receptor)
- AKT1 (AKT serine/threonine kinase 1)
- CD1D (CD1d molecule)
- CD36 (CD36 molecule (CD36 blood group))
- CD99 (CD99 molecule (Xg blood group))
- CXCL16 (C-X-C motif chemokine ligand 16)
- CXCR6 (C-X-C motif chemokine receptor 6)
- GNAI1 (G protein subunit alpha i1)
- IKBKB (inhibitor of nuclear factor kappa B kinase subunit beta)
- NFKB1 (nuclear factor kappa B subunit 1)
- P2RX7 (purinergic receptor P2X 7)
- TNFSF12 (TNF superfamily member 12)
